GO term: prostaglandin-E synthase activity
Species: Canis lupus familiaris
Database: Gene Ontology annotations
Description: Catalysis of the reaction: prostaglandin H(2) = prostaglandin E(2).
Identifier: GO:0050220
Parent terms: is a intramolecular oxidoreductase activity
Aspect: molecular function
Evidence codes: IBA biological aspect of ancestor; IEA electronic annotation; ISS sequence or structural similarity

Genes annotated directly (2):
- PTGES (prostaglandin E synthase): enables, IEA; ISS; IBA
- PTGES2 (prostaglandin E synthase 2): enables, IEA; IBA
